Organism: Homo sapiens
Source: ChEA3 tissue library, cervix
Content: genes co-expressed with the factor in samples of this tissue

Co-expressed genes (300):
ENDOG, SAC3D1, RTL8A, SRM, ZIC2, B4GALT2, TEAD4, RPL8, MIF, PEMT, RNF220, DDX54, AC006011.4, TLX3, MYDGF, FSCN1, AC112497.1, PFN1, NR2F6, CTU1, UBL7, CDIP1, PEX14, CCDC124, HSPBP1,
POMGNT2, IDH3G, BCL7B, UBL4A, MRPL12, ATP6V0C, UBE2M, NOC4L, U2AF2, PIERCE1, MRPS34, ZNF777, MRPL4, DOHH, ZNF628, MPV17L2, CDKN2A, CCNO, ERI3, MRPL34, EMD, GADD45GIP1, FKBP2, PTMS, SLC25A6,
TSR3, EMC6, AC068134.10, WBP11, CDC34, EXOSC4, LAGE3, CDR2L, NFKBIL1, GALR2, RBM42, ATP5MF-PTCD1, GET3, ELK1, MCAT, G6PD, ABCD1, VKORC1, SDF2L1, BORCS6, FKBP8, CCDC86, ZNF653, WBP1LP2, KIAA2013,
ZNF296, USF2, PPME1, LRRC61, UBQLN4, PDXP, POP7, CTDNEP1, CLPTM1, MRPL54, SAMD1, SGTA, NDUFS6, C19orf53, DNAAF5, MRPL37, ZNF768, TAF6, FAM174C, SSNA1, SETD1A, CCDC107, ZNRF2P1, CHERP, TCF3,
BBLN, TMEM109, CPTP, SOX12, METTL13, MLF2, IMPDH1, PRCC, CAPNS1, THAP4, NUDT1, GSK3A, ORAI1, MEN1, RAB5C, MRPS2, TTLL12, CRIP1, PHB1, COPE, B4GALT3, PYCR1, RTL8C, HOXC13, CCER2,
SOX18, MSLNL, INO80E, AKT1S1, CBX8, TRIR, RNF187, SLC2A4RG, OTX1, EIF3B, ALG3, PRPF19, LY6K, RPUSD2, POU3F2, HYAL3, ZNF579, GRINA, NR1H2, ECHS1, SF3B4, MZT2B, FLOT2, MRPS26, LMAN2,
FARSA, TUFM, EXOSC5, RAD23A, TAB1, PLPPR2, PRELID1, MRPS12, HDGF, UBAP2L, SF3A1, PLK1, PDF, EIF2AK1, LSM4, PPAN, RP11-80H5.5, C6orf136, PHF23, ZNF865, POLD2, BASP1, PRKCSH, NOB1, ENTREP3,
MRPS24, PELP1, TMED9, EDF1, ARHGDIA, PA2G4, COPS7A, SDHAF1, POLR2L, MRPL43, TIMM22, PMF1, SLC35C1, NACC1, RP13-128O4.3, SF3A2, SURF2, SPR, SPATC1L, NME1, HSPB1, C1QL1, MCRIP2P1, SRRT, NICOL1,
FBL, SCAF1, RPP25, UBQLN4P1, RTN4R, FBXL16, SSRP1, PTBP1, YBX1, ATN1, CCDC102A, NME2, TOB1, NDUFB10, SCAND1, YIPF2, CRTC2, TRAPPC1, NDUFB11, UBTF, KLHDC3, TXNDC11, NHLH1, TMED1, HECTD3,
TMEM9, TESC, DDX41, NELFB, SH2B2, PPP5C, SDF4, ITPKA, PCGF2, DRD4, ARF1, MON1A, TRAP1, SAMD10, RRP9, ITPA, DDA1, EFNA2, GNG13, RPS15, AURKAIP1, FN3KRP, GPKOW, RAB11B, WBP2,
THAP11, PNKD, CDC37, RAB40C, SCYL1, STX10, RPL18, TMUB1, ASPHD1, TMEM147, HEY2, RNF44, RRS1, PFDN6, TRIP6, GJD3, PRDX5, GORASP1, PAGR1, PRDX2, EFNA4, SNRNP25, TMEM160, CUTA, POLR2E,
FOXO6, FBRSL1, PRPS1, ZMYND19, NT5DC2, GFY, KHSRP, STBD1, AC005077.14, HOXC10, MANF, AMH, SLC25A39, SLC25A23, PRDX6, RNF126, DDX23, DNAJA3, ASB13, TKT, PIH1D1, KCNH4, ZNF787, RPS11, ECE2

Transcription factor: SIX2 (SIX homeobox 2)
